Organism: Homo sapiens
Source: Harmonizome dataset Allen Brain Atlas Prenatal Human Brain Tissue Gene Expression Profiles
Set type: tissue
Association: gene-tissue associations by differential expression of gene across tissues
Measurement: gene expression by microarray

High expression (1550):
TGM5, TRAF7, LOC388849, OR2D3, OR10V1, NPIPB8, LINC03040, NPIPB5, MCHR2, GATD1, NPIPA3, NPIPA5, TBC1D16, CIC, SHANK3, FBXO41, GP1BB, ZNF787, ZNF512B, RABL6, SIGIRR, MAZ, BAG6, EBF4, FBRSL1,
SHANK1, AGER, MAP3K10, JMJD1C-AS1, HMGA1, PPP1R3F, NPIPB15, H4C16, SHARPIN, WTIP, OR4C11, ADAMTS10, FHIP2B, PLPPR3, PLCXD1, ADCY1, NSMF, MICALL1, ZNF623, DUSP8, OR13J1, MAP3K6, LINC00304, ABCA2, IQCN,
LRP3, SLC26A1, GID4, CREB3L3, POU6F1, HDAC5, PSMB11, SH2B2, IGLON5, NPDC1, SNAI3-AS1, RIMS4, HR, DAAM2, VASH2, GOLGA2P10, PRX, IZUMO1R, MTSS2, MLLT6, MAMDC4, ZNF853, NPAS1, JPH3, SSBP4,
IMPDH1, NPIPB4, FOXH1, PITX1, MCM3AP, LY9, TMEM86B, FARP1, C10orf62, BPIFA1, TPGS1, FGF13, SLC22A12, SACK1H, MTA1, CDR1, LINC01000, CBX7, RPLP1, RNF167, IFNLR1, USHBP1, SEMA6B, CDC42BPB, DGKZ,
CSNK1G2, MBD3, ZC3H7B, ALDH16A1, C1orf21, SLC24A2, EEF2, CCDC73, GHDC, ANKRD13B, IL17C, LOC100287869, DEFB104A, COA4, MAN2B1, PNN, ADARB2, LINC00615, URB1, S100P, C1QTNF4, OR4A16, ARHGAP33, ANKRD24, PFAS,
RBM15B, FBXO46, IFNL1, DBNDD1, TSC22D2, OR8H3, TTBK1, SAMD1, CHD3, TNNI1, HIC2, RPL28, WIZ, LOC100133150, LOC645937, LGALS13, SBF1, RPS19, DDX4, B4GALNT4, WDR4, SSMEM1, ELMOD3, FAM25A, ATOX1,
RIN3, DUSP8P1, PGLS, ZNF557, KRT79, LOC284648, MAMSTR, PTPN23, CDC42EP1, KIF21B, FAU, RAX, PRRC2B, SPATA45, LOC440461, OR8K1, ELANE, PRR14, ARID1B, SLC52A1, MTERF4, SLC6A6, LMTK3, PACS2, REPIN1,
RPS26P11, DVL1, KRTAP4-5, ZNF141, NFASC, CTAGE6, GPR45, SLC67A1-AS, PITPNM1, PPP1R12C, MSI1, PLD6, EP400, PPP1R9B, EPN2, SLC14A2, HGS, OR51E1, NANOS3, CAPN15, PC, SCRIB, SNAPC4, PALM, ATF5,
IPO4, SARM1, PIERCE2, U2AF2, OR2T27, DYRK1B, NOXA1, KLF17P1, SF3A2, OR11H6, PDILT, LOC100294391, ACAP3, ZNF764, HSF1, FBXO47, MYPOP, BEGAIN, ZNF446, SPEG, CCM2L, OR51G1, HCN2, VPS9D1, PPP1R16A,
TGM1, COBL, KRABD3, RPL3, MKNK2, S1PR4, ZNF728, POLRMT, CICP22, RPS15, SH3GL1, COL11A2, RPS28, MUC3A, ZMIZ2, ZNF592, CSTL1, CCDC57, NCKAP5L, HSDL2-AS1, TEX264, ANKRD40CL, FCRL1, PEX6, SDK2,
FAM53B, ZNF358, DESI2, C19orf44, CUX1, CES2, MIER2, EBI3, MICAL1, AIP, ASPNAT, RPL38, WFIKKN1, CIDEB, ULK1, CTIF, EEF1A2, GMNC, ZNF384, ZNF66, RAB43, LOC730234, THAP7-AS1, LOC401805, CCDC85C,
LOC100288893, MOSPD3, KLK9, FGG, WDR13, CACNA1H, REX1BD, APCS, NDUFAF2, NEK6, PLAC4, LMTK2, SPATA31G1, SUPT4H1, NIBAN2, CYP21A2, STUM, RNF216, RPL13, AGAP2-AS1, RPS27, NDUFS7, ZNF506, VASH1, KRT38,
NOL6, NICOL1, NCOR2, PLEKHG4B, CROCCP2, RPL35, BRI3, TFE3, ESM1, PCDHGB3, KCNMB1, LINC00158, FREY1, TEX55, VWDE, SAMD14, TRPV4, SLC10A5, SHANK2-AS3, TUBGCP6, ELFN2, LRRN4CL, CDX1, HIPK3, MNT,
GATAD2B, UPK2, PGPEP1, RPH3A, CNBD2, KRT39, TMCC2, KTI12, RGS12, CYB5R3, HEATR4, KDM4B, ZNF513, SCAF1, ELK4, NOP14-AS1, ZNF324B, SLC7A9, CDPF1, CORO7, FBRS, LOC642131, CROCCP3, ARMC6, TBC1D13,
LINC01001, CLDN15, BRD2, PCK1, CAMSAP3, FASTKD5, RPTOR, OR5T2, PARP10, MT4, ZNF317, PML, KRTAP5-7, KREMEN1, ITGA5, LPIN2, PAX1, GNA11, SRC, MIB2, MAST1, TMEM250, C12orf57, FAM174B, GPR37L1,
MYO1D, SAA2, SRRM3, CUTA, CCDC177, NTN5, AMPD2, RPL8, CRIPTO3, KLK8, PM20D1, GLTPD2, ZNF736, WBP1, RPS10, KRTAP4-8, GTPBP1, GGT1, ERP29, WDR83OS, ADGRL1, TAF10, TNK2, SCO1, NDUFA3,
ACSL5, SIT1, RFX1, ZNF469, SPINDOC, ALKBH7, WFDC8, ZKSCAN4, MAPKBP1, RHPN1, CBLC, IGFALS, PHGR1, HJV, MYL3, TSSK3, FAM223A, BTNL9, SNHG15, CCRL2, NACC1, DCD, ZNF202, ACIN1, ZGLP1,
PINLYP, KMT2B, KLRD1, DHH, SRRM4, R3HDM2, UCN, ZNF335, ECSIT, HSPC081, ZNF524, LOC646938, ELOB, NUMBL, REEP2, INE1, COL28A1, APOD, MYO15B, STKLD1, PRR12, RNF31, LOC100130856, RPP21, BCORL1,
MXD4, DDX6, OBSCN-AS1, SRCIN1, MAN1B1-DT, FAAP20, GPANK1, ARHGEF18, RPL13A, LRFN4, AGRN, TMEM120B, SENP1, PGLYRP4, OR10G4, PRR27, LYRM4, HELZ2, APRT, USP28, ACVRL1, ZNF117, TDRD6, TAF15, BFSP2,
DSC1, LYG2, LENG8, NKX2-3, PES1, RGS11, FSCN1, HDAC4, TMEM121B, CXCL17, LCE4A, RPL37A, DDX11L5, SPATA9, DLGAP3, AFDN-DT, RUNX1-IT1, TRABD, VOPP1, PKP1, TRMT112P6, PRSS55, SLC25A23, CALR, BACC1,
ARK2C, OR51A7, HGC6.3, GAREM2, KIF26A, KRTAP10-10, ZCCHC8, HSPBP1, RAPGEF3, RHOXF1, PIDD1, C1orf159, PXDNL, DLEC1, RAMP2, TMEM25, CD4, NALF2, CSAG4, MEGF8, LOC100129484, PGBD4, LRRC56, PRDM2, RRN3P2,
SEMA6C, MIR9-3HG, IMPG2, MEX3D, WT1-AS, ZNF880, ITGB7, MCF2L, NOP53, LCE3E, SPATA12, ZNF813, GATAD2A, PRRT1, DENND4B, SSH1, FAM95C, SPPL2C, TESK1, EDF1, STK40, CILP, GBP3, ALPK2, PDZD4,
GMIP, TTC3, MKRN3, CREBBP, UBXN1, KISS1, MELTF, CD7, MC3R, BICDL1, DUX4L3, TMEM94, CHCHD5, F2, DRD3, CUX2, APOL3, FAM167B, MAP3K21, SNX15, COASY, SORBS3, TTYH3, NKX2-5, LOC100128361,
HCCAT5, ZNF962P, IQCE, CACFD1, TEX56P, C2CD4B, TNRC6B, NRL, LINC01061, CST7, PPP1R37, SOX17, ZNF208, SPSB4, TMEM175, IGF1, VCY, OR1L4, KAAG1, SPTBN2, FAM90A1, KCTD15, LOC100130264, ZNF761, NPHS2,
MIA, GIGYF1, BRSK2, LCE1A, LOC346329, DIRC1, TLCD3B, SLED1, THOP1, LINC00593, RS1, FGFR4, TRMT61A, CABP4, APC2, LOC157562, SCGB1D2, KLF13, APBA3, CSAG1, IQSEC3, SF3B3, SLC25A6, LOC100130507, IL26,
RNF126, UBA52, ZNF692, STX1B, FIZ1, TMEM119, TNRC6A, DAZAP1, ZNF573, FGF3, PEX26, LILRB1, SNX29P2, RPL23A, SSTR3, SCGB3A2, MDGA1, KNDC1, LOC338667, PFDN6, SNRPD2, FBXL19, MIR600HG, PP14571, RPL24,
TMEM238, NANOGP1, TMEM258, ZBTB47, CD79A, XRCC1, NEURL1, OR51B5, PET100, EVL, PTMS, AQP4-AS1, RPL27A, NUDT16, LRRC3, SMARCC2, LINC01599, FOXD4L3, SCGB1D1, WASH3P, FAM120A2P, POTEE, DCAKD, LZIC, MAPK8IP2,
PSORS1C2, ADAM8, BEST4, REXO4, CASP16P, ZNF35, NDOR1, LSM7, WDR87, FNDC10, SCNM1, ATXN2L, IRAK1, NHSL3, CCDC97, SIRT6, METTL2B, SLC25A34, THSD7A, TBC1D26, OTX1, H1-7, NOL4L, PLK5, OR10H2,
ZNF598, CZIB, HHATL, FCN3, CXCL6, PMS2P10, BAK1, THBD, RPL10A, JPH4, RIPOR1, FOXD4, CTRB2, LINC00294, OSBPL5, SRF, SEPTIN12, MTND4P12, MCRIP1, ZNF56P, SNF8, LOC441124, ZNF721, SKI, SMAD6,
KDM6B, LOC100131479, LRRC14, CSPG4, SOX12, ZDBF2, RARA, ZNF726, PDSS2, KCNRG, ZNF429, CSF3R, CABIN1, FGD2, ACTRT2, ZSCAN12P1, HNF1A, EIF4B, P2RX1, CPLX2, BLOC1S1, HCN4, PKD1, ATP5MC2, RAB3D,
CXCL14, ZNF70, SMR3B, LOC729652, KPNA6, MGAT5B, CASP2, ZNF157, CFAP141, CCN4, ZNRD2, MYBBP1A, ATP5F1D, TSC2, ZNF737, GJA4, ARHGEF25, ZNF730, SGSM2, SH2B3, TPRN, VPS37C, HUS1, BCL9, UCN3,
SLAMF8, WNT9A, ZNF436-AS1, ZNF568, TTLL12, IL32, TRIM26, SLC5A2, KLHL20, POLM, LOC780529, CYSLTR1, RXRB, CDSN, ZFTA, KCNQ2, NOX5, IQCF2, LOC440311, GOLGA2P5, LOC643438, UNC13D, RPL36, RPS21, SOS2,
ZBED10P, FMR1NB, MPRIP, TPPP2, RNF216P1, PAM16, ADRA2C, SERPINA3, ICOSLG, PLEK2, FGD1, VHRT, ABCD3, TAF4, SCAND1, UBE2G2, FBXL18, SEC22B, OR2H1, DNAJC30, GPR153, ZNF33A, ARHGAP23, IFRD2, LOC401357,
GNAZ, RPS9, SLC7A7, ADRA1A, RGS5, MVP, PPM1F, G0S2, LINC00632, ZFP64, LRG1, WWTR1-AS1, SH2D6, DGAT1, INHA, ZNF750, LOC100272216, ATP2A1, POLG, HCP5B, RPL18, LGALS4, TCF25, MAX, AKAP3,
HCG27, NOG, LRRC41, NOP56P2, RAB5C, TBX2, PAX7, CIMIP5, KMO, ZNF600, DNAAF9, IFITM4P, HELT, ZSWIM4, SLC22A23, VIPR1, GOSR2, LOC644172, CNR2, DTX4, CGB5, OR51T1, BCR, STOML3, MAGEB16,
ILF3, POM121L1P, FHIT, DCANP1, FBLN2, GTF2H5, AARS2, DNAL4, UTP4, CRYAB, HNF1A-AS1, EIF3K, ZFYVE26, LCE1D, RNF5P1, BMS1P20, TTTY21, ST8SIA5, PHETA1, LOC338620, CRH, FOXB1, RTN2, CRYBA4, KCTD19,
CDC42EP4, MACF1, KLHL21, ZNF681, NBEAL2, SERPINC1, MASP2, KRTCAP2, EGFL8, LRRC10B, NDUFB11, MYCBPAP, REG1CP, FAM163A, UCN2, PCNT, HHIPL1, OGFR, CTF1, SLC29A2, RPL17, SHC2, ITPK1, KCNH3, ENSA,
FXYD5, USF2, MAN2C1, FAM20A, ABCC6, SBK1, CAMK2N2, BMP8B, HYI, NPS, ELOF1, LINC02693, ABCB8, SLC38A10, MARF1, DAB2IP, FAM138F, RAB3IL1, CCDC120, LOC729683, TFCP2L1, NPRL3, FRMPD3, VARS2, PAX4,
SPIRE2, TRIM74, RAB11FIP1, ZNF776, CSNK2B, HNRNPU, CEP170B, RASSF2, METTL26, GOLGA2, STAG3L1, FOXE3, AVPR2, LOC339059, ZNF407, DCAF10, INS, ESRRA, CLASRP, ZNF584, TIMM10, RUSF1, CENPBD2P, PPP1R12B, MRPS34,
OR5L2, ATOH8, RPL19, ZNF43, TNKS, DHX34, KPRP, DLX3, C20orf141, LEFTY2, PRPF8, C20orf204, C4BPB, FGD5, GDAP1L1, RPL23AP7, PRSS27, RPL13AP5, RILPL1, ACD, LINC02875, FCER1A, ARL4C, ATP8B3, LOC401242,
FOXS1, SPMAP1, RTN4R, DLGAP2, SSUH2, CFAP107, IL36G, PRSS48, SSR4, TMEM151A, LCE2A, SSH3, KRTAP10-11, SFN, PLEKHG5, COL18A1, ZNF826P, FDXACB1, CICP26, ST6GALNAC1, TTC39C, ZFYVE1, PLXND1, RNF10, NOA1,
TRIM35, LINC03122, FCAMR, CHAMP1, HYPK, SNAP47, KCNJ2, DMPK, PHF21A, SPECC1L, OR11A1, PAXX, GAB2, ANKRD23, UCP3, WHAMM, ZFPM1, LOC400684, LINC00265, ADCYAP1R1, TCF20, TMEM88, LSS, TEN1, RIMBP2,
OR2T34, MAFB, NUBP2, COX19, DHX57, GAS2L1, B4GALT2, UBOX5, LIMK1, RPL23AP53, HIVEP3, S100A12, KIF1C, CAVIN3, EXOC3L1, TLR9, CIMIP7, PGAP6, LAMB2P1, VGLL3, SVEP1, ZNF91, PBX2, C11ORF48, LOC642852,
SLCO6A1, COL10A1, GGT2P, MSL1, SEC14L4, SIPA1L3, ANKS6, SMG6, IL17D, FBXL14, GGA1, TOMM22, TBC1D10C, WDTC1, ACTN4, MAP6, PLEC, EIF3L, UBAC1, STAB1, PRKCZ, PLAAT5, SPNS3, ZDHHC8, CHRNA4,
MICALL2, GFRAL, SLURP1, CA1, TEX11, CYP3A4, SP9, BAIAP2L1, RAB11FIP4, RAVER1, GPR173, UPK3A, NEIL1, ATXN7L2, IL23A, MUS81, MUC17, AXDND1, PFN4, RORC, CCDC157, JARID2, RASL10A, EMID1, SLC6A8,
GUSBP1, ETHE1, FOXI1, AFAP1, RPS14, B3GALT6, KRT76, GOLGA2P7, FLYWCH2, ZNF595, LOC100129104, MED25, GIMAP1, RNPEPL1, PLLP, CDK16, POFUT1, NOS2, LINC02897, ZNF467, CTDNEP1, WASH2P, DAB1, GUCY1A2, SLC16A5,
CACNA1E, BGN, CNFN, TNF, AQP2, CD3D, RDH5, RNF44, SP140, SCP2D1, EPN3, KCNV2, NPAS3, MAGEA1, FKBP11, DIAPH1, ZNF85, OTOF, LBX1, KRTAP2-1, DNAH17, GJC2, TGIF2LY, IL17RE, TRIM28,
PRKACA, PLA2G5, MGRN1, LOC401021, STAP2, ZNF883, POFUT4, SLC35E2B, TATDN2, POLR2F, ARSF, GGTLC2, CTXN1, GJA9, WDR44, NR2F6, WNK2, CC2D1A, CD70, TWNK, SERINC5, PTPN18, RPS3, CPO, GPSM1,
HOXB-AS3, GDF11, CRYBB2, FITM1, CLEC16A, SCX, DDT, SMAGP, RBFOX3, NAPSB, CNTN5, ATG4D, NDUFB7, LDLRAD4, SLC47A2, NAGLU, NCAN, SLC27A3, LOC113230, CBX1, CD52, FBN3, ZBTB16, ZBTB4, DSCR10,
RCSD1, MUC16, TEAD4, MRTO4, DNAJC5B, CYLC2, RIPK4, IL9R, RAB7B, BEAN1, RUNX2, C1QTNF6, BCL6B, NOSIP, SPTAN1, ST6GALNAC2, CHST5, FLJ42627, RPS13, RPS6KA2, RBCK1, LOC100128288, SPMIP10, HCG18, KCNC1,
PLEKHN1, MTHFR, SPATA20, AOC1, RASD2, MAPK8IP1, RPL13AP20, AIM2, MGAT5, VAC14, CHTF18, PCSK4, CTRB1, PPP1R26, RPS5, ASCL5, DTX2P1-UPK3BP1-PMS2P11, NF2, RASA4CP, GAMT, KRT81, SLC2A9, GDF1, COL4A1, OR52N4,
ASIC3, CEACAM1, SLC39A13, UTS2R, HTRA3, LDLRAP1, ZNF628, TTLL11, DNMT3A, SIM2, ARHGAP28, MRGPRD, TUFM, ZNF444, FRAT2, RDH16, KCNJ3, BANF1, LINC00319, MYOG, NOTCH3, SRM, PLA2G15, EOGT, CLLU1-AS1,
TMEM114, JAK3, COL9A3, LEMD2, PPP6R1, RNASEK, C10orf55, ABHD17A, HSD11B1, IL17F, USE1, LOC202181, ZNF362, TMEM277P, PDE6A, WFIKKN2, TAS2R39, ZNF687, PPDPF, ZNF580, RXRA, ARHGAP4, CPN2, DLX4, GFOD1,
CCDC174, H3Y1, MYH4, REXO1, MXD1, ZNF696, HYAL2, ZNF423, IL11, INTS9, MAFG, OR10A5, ZNF675, HIGD1B, RABEP2, CNNM1, LOC100128364, MAP1A, OR10G2, LOC100287430, RMND5B, DUSP15, OTUD6A, IL1R2, MRPL23,
PSD, LINC01144, C5AR1, POMZP3, SEMG1, WDR19, MALL, GDF7, LOC100288908, PRICKLE4, KYNU, LINC01002, INHBC, LMNA, SIGMAR1, MYOC, SCRT2, SLC38A11, HRCT1, IRAK2, COXFA4L2, KDELR1, CAPS, FTO, CDC42EP5,
AMER1, LPAR1, KIAA1143, ZNF479, EZHIP, ICAM5, SMDT1, WEE2-AS1, NDUFAF3, UCA1, KRTAP19-8, TCP11, SPDYE2B, HEYL, SUV39H1, PTX4, ILF3-DT, GTF2IP1, HAAO, ABHD17AP3, NLE1, ZNF676, CTDSPL, PSCA, AQP3,
NSD2, EFR3B, OR1F2P, LOC730110, PSPN, GNGT2, ARL6IP4, PSMB7, STRA6, LEF1-AS1, GAS2L1P2, TIE1, GFRA4, CLPP, MYADML2, IQSEC2, ENTREP2, ZNF425, FHIP1A, SLX9, ZNF234, SNRPD2P1, UBE2MP1, UBXN6, KMT2A,
RAB39A, MUC20, EPB41L4A-AS1, LZTR1, HDAC7, C19orf53, NBAS, CAPN11, ETV3, USH1C, EMSY, CLEC3B, CCDC81, NCS1, PAK6, ZNF707, GLIS3-AS1, LOC648987, FLJ43681, METTL17, PHF2, ACE2, PRSS8, LY6K, EREG,
GPR137, POLR2D, UTY, OR10J5, ZNF80, INSR, NFYC, CS, LOC439951, USP24, RBFA, RPS6KB2, PDLIM4, CASZ1, PAK2, EN2, DDX39B, ZNF812P, KDM8, ZNF714, NOC2L, CD248, GRN, YPEL3, TBC1D4,
RPL29P2, POLR2A, DIO2, CDAN1, SNX19, NYAP1, HTT, B3GAT1-DT, ANKH, LOC391322, LINC01588, GET4, AAAS, MYO5A, RAC3, SOX18, RTN4RL2, SLC25A51, IFITM5, GRIP2, TRIM38, EIF4EBP1, LETR1, KAZALD1, KPNA1,
ZNF536, MYH14, H1-10, OR2T6, SAFB2, BLOC1S3, MTURN, LDHAL6A, CDV3, EMX1, ALPG, RPL13AP6, FLJ40712, PPIEL, BRF1, ZNF746, RPLP0, CD180, NANOS2, FILIP1L, CA5BP1, BCAM, ZKSCAN3, ZNF548, ZNF775,
AHCYL2, HCG26, ATAD3B, STRN4, PRKG2, GOLGA2P11, LLGL2, OR2AG2, NDUFA13, GPR15LG, CEP85L, TLCD2, TREX1, SLC51A, OR5I1, PRDM9, VN1R1, KLC2, LOC645166, MAFIP, MZB1, SAMD3, ANKMY1, MTCL1, GFER

Low expression (82):
ATG4C, TAF9B, HMGB4, SLC35G1, IMPA1, SLC2A3, HDHD2, LMBRD1, FAM3B, SPATA46, SLC35A2, RNF11, C5orf15, ARMCX1, TASP1, RNFT1, L3MBTL1, NLRC4, SKIL, NUDT17, STXBP3, SKAP2, AOX1, VPS13A, MAJIN,
TNFAIP3, CTSLP6, SPTSSB, PIGP, NEBL, PPP2CA, RALB, TAB2, ZMPSTE24, SMIM15, DNAJB4, PEX11G, TMEM170A, UTP14C, SMARCA1, KLRB1, CD84, RNF217, WNT16, TMEM260, RAB11B, NIPSNAP3A, TBC1D19, MAP3K7, NRG1,
CUL2, CASP3, GAPT, GPBAR1, DNHD1, NT5DC1, TRIM23, HIBADH, SEC62, PLXNC1, TAX1BP1, USP14, BTN1A1, AUH, CDK17, PSMD12, GALC, EXOC1, CASD1, CASC2, CYLD, ZRANB3, KCTD3, BNIP3L, QTGAL,
OR12D3, ACSM5, GJB6, OPN1MW, SLC25A36, STRN, TMIGD2

Gene set: MZ in posteror frontal cortex (motor cortex)
